Organism: Homo sapiens
Source: Harmonizome dataset PFOCR Pathway Figure Associations 2024
Set type: pathway
Association: protein-pathway associations extracted from figures in published literature
Measurement: association by literature curation

Genes (24):
- LBP (lipopolysaccharide binding protein)
- TLR4 (toll like receptor 4)
- IRF3 (interferon regulatory factor 3)
- IRF7 (interferon regulatory factor 7)
- TLR3 (toll like receptor 3)
- TLR5 (toll like receptor 5)
- STAC (SH3 and cysteine rich domain)
- CD14 (CD14 molecule)
- TRAF6 (TNF receptor associated factor 6)
- TOLLIP (toll interacting protein)
- F10 (coagulation factor X)
- MYD88 (MYD88 innate immune signal transduction adaptor)
- TLR2 (toll like receptor 2)
- CTSK (cathepsin K)
- TLR6 (toll like receptor 6)
- FADD (Fas associated via death domain)
- TLR9 (toll like receptor 9)
- MYC (MYC proto-oncogene, bHLH transcription factor)
- TLR7 (toll like receptor 7)
- CD40 (CD40 molecule)
- TAB2 (TGF-beta activated kinase 1 (MAP3K7) binding protein 2)
- CD80 (CD80 molecule)
- CD86 (CD86 molecule)
- TIRAP (TIR domain containing adaptor protein)

Gene list: PMC10486640__F8
Identification of the expression of key genes of the TLR signaling pathway (Pathway Figure Optical Character Recognition, )
Study: PMC10486640
Link: https://pfocr.wikipathways.org/figures/PMC10486640__F8.html
